Organism: Pseudomonas aeruginosa PAO1
Source: Gene Ontology annotations
Aspect: molecular function
Evidence codes: IBA biological aspect of ancestor; IEA electronic annotation

Genes annotated directly (1):
- plsB: enables, IEA; IBA

GO term: glycerol-3-phosphate O-acyltransferase activity
Catalysis of the reaction: an acyl-CoA + sn-glycerol 3-phosphate = a 1-acyl-sn-glycero-3-phosphate + CoA.
Identifier: GO:0004366
Parent terms: is a acyltransferase activity, transferring groups other than amino-acyl groups
